# TG(18:3(6Z,9Z,12Z)/14:0/20:2n6)

Organism: Homo sapiens
Source: Harmonizome dataset HMDB Metabolites of Enzymes
Set type: metabolite
Association: protein-metabolite associations by manual literature curation
Measurement: association by literature curation

Genes (34):
APOC3, PNLIPRP1, APOE, APOA1, DGAT1, LPL, LIPG, LIPF, CETP, SLC27A1, CPT1B, CPT1A, PNPLA3, CD36, PNLIPRP2, MOGAT1, CEL, LIPE, MGLL, MTTP, LIPA, PNLIP, LIPC, MOGAT2, P4HB,
MOGAT3, CPT2, APOA4, CES1, APOA5, APOB, PLB1, PNPLA4, DGAT2

Link: http://www.hmdb.ca/metabolites/HMDB52846
